Organism: Arabidopsis thaliana
Source: Gene Ontology annotations
Aspect: molecular function
Evidence codes: IBA biological aspect of ancestor; IEA electronic annotation

Genes annotated directly (1):
- AT2G19880 (Nucleotide-diphospho-sugar transferases superfamily protein): enables, IEA; IBA

GO term: ceramide glucosyltransferase activity
Catalysis of the reaction: an N-acylsphing-4-enine + UDP-alpha-D-glucose = a beta-D-glucosyl-(1<->1')-N-acylsphing-4-enine + H+ + UDP.
Identifier: GO:0008120
Parent terms: is a UDP-glucosyltransferase activity
